tetrandrine
Homo sapiens, DSigDB

Evidence: PubChem bioassay activity

Targets (12):
- ATXN2 (ataxin 2): Potency 25.1189 uM
- CHRM1 (cholinergic receptor muscarinic 1)
- CHRM4 (cholinergic receptor muscarinic 4)
- IDH1 (isocitrate dehydrogenase (NADP(+)) 1): Potency 5.8048 uM
- IL1B (interleukin 1 beta)
- MDM2 (MDM2 proto-oncogene)
- MDM4 (MDM4 regulator of p53)
- MITF (melanocyte inducing transcription factor)
- PREPL (prolyl endopeptidase like)
- STK33 (serine/threonine kinase 33)
- TDP1 (tyrosyl-DNA phosphodiesterase 1): Potency 2.2372 uM; Potency 2.5929 uM; Potency 4.4637 uM; Potency 5.0119 uM
- TP53 (tumor protein p53): Potency 31.6228 uM
